Disease: Acute Cerebrovascular Accidents
Species: Homo sapiens
Database: DisGeNET, all sources
UMLS: C0751956
Class: Disease or Syndrome

Score 0.3 or more (54):
- PLAT (plasminogen activator, tissue type)
- ALB (albumin)
- CDK6 (cyclin dependent kinase 6)
- F2 (coagulation factor II, thrombin)
- F5 (coagulation factor V)
- IL1B (interleukin 1 beta)
- IL6 (interleukin 6)
- ITGA2B (integrin subunit alpha 2b)
- MTHFR (methylenetetrahydrofolate reductase)
- VKORC1 (vitamin K epoxide reductase complex subunit 1)
- ABO (ABO, alpha 1-3-N-acetylgalactosaminyltransferase and alpha 1-3-galactosyltransferase)
- ANK2 (ankyrin 2)
- APOA1 (apolipoprotein A1)
- ZFHX3 (zinc finger homeobox 3)
- NKX2-5 (NK2 homeobox 5)
- ACE (angiotensin I converting enzyme)
- EDN1 (endothelin 1)
- EDNRA (endothelin receptor type A)
- FGA (fibrinogen alpha chain)
- FOXF2 (forkhead box F2)
- CXCR3 (C-X-C motif chemokine receptor 3)
- HTR4 (5-hydroxytryptamine receptor 4)
- ICAM1 (intercellular adhesion molecule 1)
- IL1RN (interleukin 1 receptor antagonist)
- IRF1 (interferon regulatory factor 1)
- ITGAV (integrin subunit alpha V)
- ITGB3 (integrin subunit beta 3)
- KCNK3 (potassium two pore domain channel subfamily K member 3)
- LPA (lipoprotein(a))
- MMP12 (matrix metallopeptidase 12)
- NOS2 (nitric oxide synthase 2)
- PDE3A (phosphodiesterase 3A)
- PITX2 (paired like homeodomain 2)
- PLAU (plasminogen activator, urokinase)
- PRKAA2 (protein kinase AMP-activated catalytic subunit alpha 2)
- PTGS2 (prostaglandin-endoperoxide synthase 2)
- RGS7 (regulator of G protein signaling 7)
- SOD1 (superoxide dismutase 1)
- TBX3 (T-box transcription factor 3)
- TGFB1 (transforming growth factor beta 1)
- TNF (tumor necrosis factor)
- UCP2 (uncoupling protein 2)
- WNT2B (Wnt family member 2B)
- PLA2G7 (phospholipase A2 group VII)
- SH3PXD2A (SH3 and PX domains 2A)
- HDAC9 (histone deacetylase 9)
- SH2B3 (SH2B adaptor protein 3)
- TSPAN2 (tetraspanin 2)
- PRPF8 (pre-mRNA processing factor 8)
- LRCH1 (leucine rich repeats and calponin homology domain containing 1)
- ZCCHC14 (zinc finger CCHC-type containing 14)
- SMOX (spermine oxidase)
- CASZ1 (castor zinc finger 1)
- PAOX (polyamine oxidase)

Score 0.1 to 0.3 (2):
TSPAN33 C20orf181

Score below 0.1, mostly text-mined (99):
- APOE (apolipoprotein E)
- BDNF (brain derived neurotrophic factor)
- MMP9 (matrix metallopeptidase 9)
- S100B (S100 calcium binding protein B)
- CRP (C-reactive protein)
- GFAP (glial fibrillary acidic protein)
- IGFBP3 (insulin like growth factor binding protein 3)
- SERPINE1 (serpin family E member 1)
- S100A1 (S100 calcium binding protein A1)
- SHBG (sex hormone binding globulin)
- VEGFA (vascular endothelial growth factor A)
- SELENBP1 (selenium binding protein 1)
- CCHCR1 (coiled-coil alpha-helical rod protein 1)
- MRS2 (magnesium transporter MRS2)
- AGTR1 (angiotensin II receptor type 1)
- AHR (aryl hydrocarbon receptor)
- ALOX15 (arachidonate 15-lipoxygenase)
- ANK1 (ankyrin 1)
- ARG1 (arginase 1)
- ARR3 (arrestin 3)
- STS (steroid sulfatase)
- ATM (ATM serine/threonine kinase)
- CASR (calcium sensing receptor)
- CEACAM5 (CEA cell adhesion molecule 5)
- CETN1 (centrin 1)
- CEACAM3 (CEA cell adhesion molecule 3)
- CEACAM7 (CEA cell adhesion molecule 7)
- CXADR (CXADR cell adhesion molecule)
- CYP2B6 (cytochrome P450 family 2 subfamily B member 6)
- CYP2B7P (cytochrome P450 family 2 subfamily B member 7, pseudogene)
- CYP2C9 (cytochrome P450 family 2 subfamily C member 9)
- DLG4 (discs large MAGUK scaffold protein 4)
- ENO2 (enolase 2)
- ESR1 (estrogen receptor 1)
- F12 (coagulation factor XII)
- FGF2 (fibroblast growth factor 2)
- FGF13 (fibroblast growth factor 13)
- GRIN2B (glutamate ionotropic receptor NMDA type subunit 2B)
- NRG1 (neuregulin 1)
- IGF1 (insulin like growth factor 1)
- IL1A (interleukin 1 alpha)
- KDR (kinase insert domain receptor)
- OLR1 (oxidized low density lipoprotein receptor 1)
- PCYT1A (phosphate cytidylyltransferase 1A, choline)
- PF4 (platelet factor 4)
- PLG (plasminogen)
- PPBP (pro-platelet basic protein)
- PPIA (peptidylprolyl isomerase A)
- PRKAR1A (protein kinase cAMP-dependent type I regulatory subunit alpha)
- PRNP (prion protein (Kanno blood group))
- PSG2 (pregnancy specific beta-1-glycoprotein 2)
- RAF1 (Raf-1 proto-oncogene, serine/threonine kinase)
- RXRA (retinoid X receptor alpha)
- SELP (selectin P)
- SLC12A3 (solute carrier family 12 member 3)
- SPG7 (SPG7 matrix AAA peptidase subunit, paraplegin)
- TAC1 (tachykinin precursor 1)
- TFPI (tissue factor pathway inhibitor)
- TLR4 (toll like receptor 4)
- TTR (transthyretin)
- VSNL1 (visinin like 1)
- VWF (von Willebrand factor)
- CFLAR (CASP8 and FADD like apoptosis regulator)
- SLC33A1 (solute carrier family 33 member 1)
- SNCAIP (synuclein alpha interacting protein)
- NR1I3 (nuclear receptor subfamily 1 group I member 3)
- CEBPZ (CCAAT enhancer binding protein zeta)
- TRIM13 (tripartite motif containing 13)
- KLF2 (KLF transcription factor 2)
- FASTK (Fas activated serine/threonine kinase)
- COPS5 (COP9 signalosome subunit 5)
- ZHX2 (zinc fingers and homeoboxes 2)
- SNW1 (SNW domain containing 1)
- PLEKHM2 (pleckstrin homology and RUN domain containing M2)
- SIRT1 (sirtuin 1)
- SS18L1 (SS18L1 subunit of BAF chromatin remodeling complex)
- SDF4 (stromal cell derived factor 4)
- GP6 (glycoprotein VI platelet)
- GDE1 (glycerophosphodiester phosphodiesterase 1)
- INPP5K (inositol polyphosphate-5-phosphatase K)
- FXYD5 (FXYD domain containing ion transport regulator 5)
- PACC1 (proton activated chloride channel 1)
- TRPV4 (transient receptor potential cation channel subfamily V member 4)
- MOAP1 (modulator of apoptosis 1)
- SPHKAP (SPHK1 interactor, AKAP domain containing)
- ATAD1 (ATPase family AAA domain containing 1)
- MIR106B (microRNA 106b)
- MIR145 (microRNA 145)
- MIR195 (microRNA 195)
- MIR21 (microRNA 21)
- MIR210 (microRNA 210)
- MIR223 (microRNA 223)
- MIR340 (microRNA 340)
- MIR424 (microRNA 424)
- CXADRP1 (CXADR pseudogene 1)
- MIR4306 (microRNA 4306)
- MIR320E (microRNA 320e)
- PGR-AS1 (PGR antisense RNA 1)
- CERNA3 (competing endogenous lncRNA 3 for miR-645)
